Organism: Homo sapiens
Source: Probes & Drugs

Targets (6):
- ADRA1B (adrenoceptor alpha 1B): biochemical pActivity 7.0
- ADRA1D (adrenoceptor alpha 1D): biochemical pActivity 7.0
- ADRA1A (adrenoceptor alpha 1A): biochemical pActivity 7.0
- HTR2A (5-hydroxytryptamine receptor 2A): cellular pActivity 7.85
- KCNH2 (potassium voltage-gated channel subfamily H member 2): biochemical pActivity 5.16; cellular pActivity 5.16
- HTR2C (5-hydroxytryptamine receptor 2C): cellular pActivity 5.7

Compound: PD180783
